Organism: Danio rerio
Source: Gene Ontology annotations
Aspect: biological process
Evidence codes: IBA biological aspect of ancestor

Genes annotated directly (1):
- parn (poly(A)-specific ribonuclease (deadenylation nuclease)): involved in, IBA

GO term: siRNA 3'-end processing
The process of forming the mature 3' end of a siRNA molecule.
Identifier: GO:1990432
Synonyms: siRNA 3' end processing; small interfering RNA 3'-end processing
Parent terms: is a regulatory ncRNA 3'-end processing
